Gene list: Increased Carbon Dioxide Production MP:0008963
Species: Mus musculus
Database: Enrichr library MGI Mammalian Phenotype Level 4 2024
Set type: genes associated with a phenotype
Resource: http://www.informatics.jax.org/

Genes (33):
- Adck2 (aarF domain containing kinase 2)
- Adgra1 (adhesion G protein-coupled receptor A1)
- Adipoq (adiponectin, C1Q and collagen domain containing)
- Agpat2 (1-acylglycerol-3-phosphate O-acyltransferase 2)
- Akap9 (A kinase anchor protein 9)
- Akt1 (Akt serine/threonine kinase 1)
- Alkal2 (ALK and LTK ligand 2)
- C1qtnf2 (C1q and tumor necrosis factor related protein 2)
- Ccny (cyclin Y)
- Chd7 (chromodomain helicase DNA binding protein 7)
- Clstn3 (calsyntenin 3)
- Eprs1 (glutamyl-prolyl-tRNA synthetase 1)
- Fto (FTO alpha-ketoglutarate dependent dioxygenase)
- Gnas (GNAS complex locus)
- Gpat3 (glycerol-3-phosphate acyltransferase 3)
- Gpr50 (G-protein-coupled receptor 50)
- Hba-a1 (hemoglobin alpha, adult chain 1)
- Hbb (hemoglobin beta chain complex)
- Hif1an (hypoxia-inducible factor 1, alpha subunit inhibitor)
- Immt (inner membrane protein, mitochondrial)
- INS
- Ncoa3 (nuclear receptor coactivator 3)
- Nr2c2 (nuclear receptor subfamily 2, group C, member 2)
- Nsun2 (NOL1/NOP2/Sun domain family member 2)
- Opn3 (opsin 3)
- Ppp1r3g (protein phosphatase 1, regulatory subunit 3G)
- Rad18 (RAD18 E3 ubiquitin protein ligase)
- Rps6kb1 (ribosomal protein S6 kinase B1)
- Samd4 (sterile alpha motif domain containing 4)
- Slc13a5 (solute carrier family 13 (sodium-dependent citrate transporter), member 5)
- Slurp1 (secreted Ly6/Plaur domain containing 1)
- Timp3 (tissue inhibitor of metalloproteinase 3)
- Zfp217 (zinc finger protein 217)
